Organism: Rattus norvegicus
Source: Rat Genome Database disease ontology annotations
Evidence codes: ISO sequence orthology

Genes annotated directly (1):
- Intu (inturned planar cell polarity protein): ISO from OMIM; ISO from ClinVar PMID:25741868

Disease: orofaciodigital syndrome XVII
An orofaciodigital syndrome that has material basis in homozygous mutation in the INTU gene on chromosome 4q28.
Identifier: DOID:0080289
Synonyms: OFD17; OFDS XVII; oral-facial-digital syndrome, type XVII; OROFACIODIGITAL SYNDROME 17
Parent terms: is a autosomal recessive disease; is a orofaciodigital syndrome
